Cell type: Immune cell, Breast, Breast Cancer
Species: Mus musculus
Database: CellMarker 2.0
Cell Ontology: CL:0000738
Papers: Low-Dose Anti-Angiogenic Therapy Sensitizes Breast Cancer to PD-1 Blockade. Clinical cancer research : an official journal of the American Association for 2019 (PMID 31848190)
Tissue: Breast
Condition: Breast Cancer

Marker genes (1):
- Ptprc (protein tyrosine phosphatase receptor type C): experiment (PMID 31848190)
